autosomal dominant intellectual developmental disorder 35
Mus musculus, Alliance of Genome Resources disease annotations

An autosomal dominant intellectual developmental disorder that has material basis in an autosomal dominant mutation of the PPP2R5D gene on chromosome 6p21.1.

Identifier: DOID:0070065
Synonyms: autosomal dominant mental retardation 35; autosomal dominant non-syndromic intellectual disability 35; HJS1; Houge-Janssens syndrome 1; INTELLECTUAL DISABILITY-MACROCEPHALY-HYPOTONIA-BEHAVIORAL ABNORMALITIES SYNDROME; MRD35
Parent terms: is a autosomal dominant intellectual developmental disorder; is a Houge-Janssens Syndrome
Evidence codes: IEA electronic annotation

Associated genes (1):
- Ppp2r5d (protein phosphatase 2, regulatory subunit B', delta): implicated via orthology, IEA based on PPP2R5D (Hsa)
